# hereditary sensory neuropathy type 2C

Organism: Danio rerio
Source: Alliance of Genome Resources disease annotations
Evidence codes: IEA electronic annotation

A hereditary sensory and autonomic neuropathy type 2 characterized by peripheral nerve degeneration and progressive distal sensory loss that has material basis in homozygous or compound heterozygous mutation in the KIF1A gene on chromosome 2q37.

Associated genes (2):
- kif1aa (kinesin family member 1Aa): implicated via orthology, IEA based on KIF1A (Hsa)
- kif1ab (kinesin family member 1Ab): implicated via orthology, IEA based on KIF1A (Hsa)

Identifier: DOID:0070147
Synonyms: hereditary sensory and autonomic neuropathy type 2C; hereditary sensory and autonomic neuropathy type IIC; hereditary sensory neuropathy, type IIC; HSAN2C; HSN2C
Parent terms: is a hereditary sensory and autonomic neuropathy type 2
